Organism: Caenorhabditis elegans
Source: WormEnrichr library GO Cellular Component AutoRIF Predicted zscore
Set type: genes predicted for the term from their co-expression with genes already linked to it

Genes (200):
ztf-20, gld-3, egl-27, mel-28, snrp-200, T24B8.7, lin-36, unc-71, apr-1, snf-6, pod-1, cam-1, phf-10, orc-1, zyg-9, let-765, sas-1, him-1, lex-1, tra-2, ZK688.5, C50F2.2, nos-1, rbm-26, ubr-5,
smgl-2, athp-1, pup-2, ptc-1, ani-1, scc-1, glp-1, clk-2, dgk-4, xpo-1, M04F3.5, Y48G1C.8, nfi-1, sax-7, B0511.12, icp-1, citk-2, rsa-2, dog-1, lin-5, R10E4.11, Y79H2A.3, wve-1, arid-1, pqn-20,
sin-3, mes-4, cbp-1, pole-1, klp-19, sam-10, Y50D7A.8, inpp-4B, mcd-1, pis-1, sep-1, mep-1, egg-6, apc-17, tsct-2, gsox-1, ifet-1, lin-13, rcor-1, wdr-5.3, ssl-1, klp-18, sqv-5, ints-2, tim-1,
nefr-1, scc-2, maco-1, Y57A10A.31, Y53F4B.9, lem-4, T19B4.5, crml-1, mre-11, taf-6.2, mask-1, jmjd-2, pqn-59, npp-8, atm-1, efa-6, sup-17, dock-11, attf-3, hsr-9, scc-3, K12D12.5, imb-2, prp-8, vab-1,
F26G1.1, rig-4, cip-2A, npp-6, T11G6.5, let-99, gei-6, mcm-2, top-2, ced-3, sel-5, M106.2, smc-4, npp-21, set-16, dhhc-8, trcs-2, gld-4, npp-7, srgp-1, nmy-2, sur-2, gls-1, hrde-1, ama-1,
slmp-1, smc-6, met-2, gon-4, npp-3, hira-1, F56C9.10, F26F2.7, pqn-87, ppm-1.D, trr-1, C50B6.3, mtm-3, set-9, F41H10.3, par-3, morc-1, cnk-1, M03C11.3, taf-2, tlk-1, dna-2, fnip-2, isw-1, hmp-2,
ZK524.4, mex-1, let-711, mip-2, D1044.6, let-526, hrpu-1, F45F2.10, npp-9, smc-3, maph-1.2, ing-3, lat-1, rict-1, Y77E11A.7, npp-10, W04A8.6, fcho-1, hcp-1, dpy-28, cmtr-1, C01F1.6, Y56A3A.16, tmem-131, sumv-1,
pold-1, rga-4, F33E11.3, par-4, nhl-2, smk-1, mrck-1, wnk-1, ccr-4, dcap-2, kin-4, gex-3, C32D5.10, rga-3, ulp-2, puf-10, emb-5, sinh-1, athp-2, wee-1.3, unc-40, pqe-1, bltp-2, F23D12.2, npp-14

Set: cytoplasmic microtubule (GO:0005881)
